Organism: Xenopus laevis
Source: Alliance of Genome Resources disease annotations
Evidence codes: IEA electronic annotation

Associated genes (2):
- ca2.L (carbonic anhydrase 2 L homeolog): implicated via orthology, IEA based on CA2 (Hsa)
- ca2.S (carbonic anhydrase 2 S homeolog): implicated via orthology, IEA based on CA2 (Hsa)

Disease: autosomal recessive osteopetrosis 3
An osteopetrosis characterized by autosomal recessive inheritance that has material basis in homozygous or compound heterozygous mutation in the CA2 gene on chromosome 8q21.
Identifier: DOID:0110941
Synonyms: autosomal recessive osteopetrosis 3 with renal tubular acidosis; carbonic anhydrase 2 deficiency; carbonic anhydrase II deficiency; Guibaud Vainsel syndrome; marble brain disease; OPTB3
Parent terms: is a autosomal recessive disease; is a osteopetrosis; is a renal tubular acidosis; is a urea cycle disorder
